GO term: MAP kinase kinase kinase activity
Species: Sus scrofa
Database: Gene Ontology annotations
Description: Catalysis of the phosphorylation and activation of a MAP kinase kinase; each MAP kinase kinase can be phosphorylated by any of several MAP kinase kinase kinases.
Identifier: GO:0004709
Synonyms: MAPK/ERK kinase kinase activity; MEKK activity
Parent terms: is a protein serine/threonine kinase activity
Child terms with annotated genes: JUN kinase kinase kinase activity (9)
Aspect: molecular function
Evidence codes: IBA biological aspect of ancestor; IEA electronic annotation; ISS sequence or structural similarity

Genes annotated directly (2):
- ARAF (A-Raf proto-oncogene, serine/threonine kinase): enables, IBA
- MOS (MOS proto-oncogene, serine/threonine kinase): enables, ISS

Genes annotated directly: enables, IEA (15):
LRRK2, MAP3K1, MAP3K10, MAP3K11, MAP3K12, MAP3K13, MAP3K14, MAP3K2, MAP3K21, MAP3K3, MAP3K4, MAP3K7, MAP3K8, MAP3K9, RAF1

Genes annotated directly: enables, IEA; IBA (4):
MAP3K15, MAP3K5, MAP3K6, MAP3K20

Further genes annotated to more specific terms (2):
RIPK1, RIPK2
